Organism: Homo sapiens
Source: GenCC gene-disease validity submissions

Genes (1):
- ATXN2 (ataxin 2): definitive (autosomal dominant, Ambry Genetics); definitive (autosomal dominant, ClinGen) PMID:10973246 PMID:17715286; strong (autosomal dominant, Labcorp Genetics (formerly Invitae)) PMID:8896555 PMID:9158145; supportive (autosomal dominant, Orphanet)

Disease: spinocerebellar ataxia type 2
Identifier: MONDO:0008458
